Gene set: lateral line ganglion development (GO:0048890)
Species: Danio rerio
Database: FishEnrichr library GO Biological Process GeneRIF
Set type: genes linked to the term through PubMed papers that mention both

Genes (10):
- mmp25b (matrix metallopeptidase 25b)
- dlx3b (distal-less homeobox 3b)
- mif (macrophage migration inhibitory factor)
- prune2 (prune homolog 2 with BCH domain)
- neurod1 (neuronal differentiation 1)
- foxi1 (forkhead box i1)
- fgf10a (fibroblast growth factor 10a)
- fgf3 (fibroblast growth factor 3)
- cdh6 (cadherin 6)
- kcnn1b (potassium calcium-activated channel subfamily N member 1b)
